Organism: Homo sapiens
Source: miEAA, miRWalk Pathways mature

microRNAs (162):
hsa-let-7a-5p, hsa-let-7b-5p, hsa-let-7c, hsa-let-7c-5p, hsa-let-7d-5p, hsa-let-7e-5p, hsa-let-7f-5p, hsa-let-7g-5p, hsa-let-7i-5p, hsa-miR-1-3p, hsa-miR-100-5p, hsa-miR-101-3p, hsa-miR-103a-3p, hsa-miR-106a-5p, hsa-miR-106b-5p, hsa-miR-107, hsa-miR-10a-5p, hsa-miR-10b-5p, hsa-miR-122-5p, hsa-miR-1228-3p, hsa-miR-124-3p, hsa-miR-125a-5p, hsa-miR-125b-5p, hsa-miR-126-3p, hsa-miR-126-5p,
hsa-miR-128-3p, hsa-miR-129-5p, hsa-miR-1296-5p, hsa-miR-1303, hsa-miR-130a-3p, hsa-miR-130b-3p, hsa-miR-132-3p, hsa-miR-133a-3p, hsa-miR-133b, hsa-miR-134-5p, hsa-miR-140-3p, hsa-miR-140-5p, hsa-miR-141-3p, hsa-miR-142-3p, hsa-miR-145-5p, hsa-miR-146a-5p, hsa-miR-146b-3p, hsa-miR-146b-5p, hsa-miR-147a, hsa-miR-148a-3p, hsa-miR-148b-3p, hsa-miR-150-5p, hsa-miR-151a-5p, hsa-miR-155-5p, hsa-miR-15a-5p,
hsa-miR-15b-5p, hsa-miR-16-5p, hsa-miR-17-5p, hsa-miR-181a-5p, hsa-miR-181b-5p, hsa-miR-181c-5p, hsa-miR-182-5p, hsa-miR-185-5p, hsa-miR-186-5p, hsa-miR-18a-5p, hsa-miR-191-5p, hsa-miR-192-5p, hsa-miR-193b-3p, hsa-miR-194-5p, hsa-miR-195-5p, hsa-miR-196a-5p, hsa-miR-197-3p, hsa-miR-199a-3p, hsa-miR-199a-5p, hsa-miR-19a-3p, hsa-miR-19b-1-5p, hsa-miR-19b-3p, hsa-miR-200b-3p, hsa-miR-200c-3p, hsa-miR-203a-3p,
hsa-miR-204-5p, hsa-miR-205-5p, hsa-miR-206, hsa-miR-20a-5p, hsa-miR-20b-5p, hsa-miR-21-5p, hsa-miR-210-3p, hsa-miR-211-5p, hsa-miR-215-5p, hsa-miR-22-3p, hsa-miR-221-3p, hsa-miR-222-3p, hsa-miR-223-3p, hsa-miR-224-5p, hsa-miR-23a-3p, hsa-miR-23b-3p, hsa-miR-24-3p, hsa-miR-25-3p, hsa-miR-26a-5p, hsa-miR-26b-5p, hsa-miR-27a-3p, hsa-miR-28-5p, hsa-miR-29a-3p, hsa-miR-29b-3p, hsa-miR-29c-3p,
hsa-miR-301b-3p, hsa-miR-302b-3p, hsa-miR-302c-3p, hsa-miR-302d-3p, hsa-miR-30a-3p, hsa-miR-30a-5p, hsa-miR-30b-5p, hsa-miR-30c-5p, hsa-miR-31-3p, hsa-miR-31-5p, hsa-miR-320a-3p, hsa-miR-330-3p, hsa-miR-330-5p, hsa-miR-331-3p, hsa-miR-335-5p, hsa-miR-340-5p, hsa-miR-342-3p, hsa-miR-346, hsa-miR-34a-5p, hsa-miR-34b-3p, hsa-miR-34b-5p, hsa-miR-34c-5p, hsa-miR-361-5p, hsa-miR-365a-3p, hsa-miR-372-3p,
hsa-miR-373-3p, hsa-miR-375-3p, hsa-miR-378a-3p, hsa-miR-379-5p, hsa-miR-383-5p, hsa-miR-409-3p, hsa-miR-424-5p, hsa-miR-449a, hsa-miR-449b-5p, hsa-miR-454-5p, hsa-miR-455-3p, hsa-miR-484, hsa-miR-486-5p, hsa-miR-503-5p, hsa-miR-504-5p, hsa-miR-505-3p, hsa-miR-520g-3p, hsa-miR-520h, hsa-miR-542-5p, hsa-miR-562, hsa-miR-590-3p, hsa-miR-590-5p, hsa-miR-615-3p, hsa-miR-625-5p, hsa-miR-633,
hsa-miR-7-5p, hsa-miR-708-3p, hsa-miR-744-3p, hsa-miR-744-5p, hsa-miR-877-3p, hsa-miR-877-5p, hsa-miR-9-5p, hsa-miR-92a-3p, hsa-miR-93-3p, hsa-miR-93-5p, hsa-miR-940, hsa-miR-98-5p

microRNA set: hsa04060 Cytokine cytokine receptor interaction
